Organism: Macaca mulatta
Source: Gene Ontology annotations
Aspect: molecular function
Evidence codes: IEA electronic annotation

Genes annotated directly (3):
- EXT1 (exostosin glycosyltransferase 1): contributes to, IEA | enables, IEA
- EXT2 (exostosin glycosyltransferase 2): enables, IEA
- EXTL1 (exostosin like glycosyltransferase 1): enables, IEA

GO term: glucuronosyl-N-acetylglucosaminyl-proteoglycan 4-alpha-N-acetylglucosaminyltransferase activity
Catalysis of the reaction: 3-O-{[(1->4)-beta-D-GlcA-(1->4)-alpha-D-GlcNAc](n)-(1->4)-beta-D-GlcA-(1->3)-beta-D-Gal-(1->3)-beta-D-Gal-(1->4)-beta-D-Xyl}-L-seryl-[protein] + UDP-N-acetyl-alpha-D-glucosamine = 3-O-{alpha-D-GlcNAc-[(1->4)-beta-D-GlcA-(1->4)-alpha-D-GlcNAc](n)-(1->4)-beta-D-GlcA-(1->3)-beta-D-Gal-(1->3)-beta-D-Gal-(1->4)-beta-D-Xyl}-L-seryl-[protein] + H+ + UDP.
Identifier: GO:0050508
Synonyms: glucuronosyl-N-acetylglucosaminyl-proteoglycan 4-a-N-acetylglucosaminyltransferase activity
Parent terms: is a acetylglucosaminyltransferase activity
